GO term: aldehyde metabolic process
Species: Gallus gallus
Database: Gene Ontology annotations
Description: The chemical reactions and pathways involving aldehydes, any organic compound with the formula R-CH=O, as carried out by individual cells.
Identifier: GO:0006081
Synonyms: aldehyde metabolism; alkanal metabolic process; alkanal metabolism
Parent terms: is a metabolic process
Child terms with annotated genes: methylglyoxal metabolic process (6); glyceraldehyde-3-phosphate metabolic process (6); aldosterone metabolic process (2); retinal metabolic process (7); pyridoxal 5'-phosphate metabolic process (4); aldehyde biosynthetic process (7); aldehyde catabolic process (15); formaldehyde metabolic process (2); hexadecanal metabolic process (1); glyoxylate metabolic process (6); glyoxal metabolic process (1)
Aspect: biological process
Evidence codes: IBA biological aspect of ancestor; IEA electronic annotation

Genes annotated directly (2):
- ALDH9A1 (aldehyde dehydrogenase 9 family member A1): involved in, IEA
- ALDH1A3 (aldehyde dehydrogenase 1 family member A3): involved in, IEA

Genes annotated directly: involved in, IEA; IBA (4):
- A0A8V0ZCC3
- ALDH3A2 (aldehyde dehydrogenase 3 family member A2)
- ALDH3B1 (aldehyde dehydrogenase 3 family member B1)
- ALDH3B2 (aldehyde dehydrogenase 3 family member B2)

Further genes annotated to more specific terms (35):
ABCA4 AGXT AGXT2 AKR1A1 ALDH1A1 ALDH1A2 ALDH2 ALPL BCO1 BCO2 CACNA1H CYP1B1 EDNRB ESD GRHPR HAGH HAGHL HOGA1 HYI KDM3A MGAT4A PARK7 PCK1 PDDC1 PDXK
PDXP PNKD PNPO RDH10 RPE65 RPIA SHPK TALDO1 TKT TPI1
